Organism: Homo sapiens
Source: Harmonizome dataset DisGeNET Gene-Disease Associations
Set type: disease
Association: gene-disease associations curated from genetic association studies
Measurement: genetic association by data aggregation from genome-wide association and other genetic association studies

Genes (8):
- RAMP2 (receptor activity modifying protein 2)
- CCL2 (C-C motif chemokine ligand 2)
- FAM3A (FAM3 metabolism regulating signaling molecule A)
- REN (renin)
- TSHZ1 (teashirt zinc finger homeobox 1)
- VEGFA (vascular endothelial growth factor A)
- ADM (adrenomedullin)
- HOXA13 (homeobox A13)

Gene list: Chronic Cerebral Ischemia
Link: https://www.disgenet.org/browser/0/1/0/C0265116
